vascular endothelial growth factor receptor activity
Canis lupus familiaris, Gene Ontology annotations

Combining with a vascular endothelial growth factor (VEGF) receptor ligand and transmitting the signal across the plasma membrane to initiate a change in cell activity.

Identifier: GO:0005021
Synonyms: vascular endothelial growth factor E-activated receptor activity; vascular endothelial growth factor-activated receptor activity; VEGF receptor activity; VEGF-activated receptor activity; VEGFR activity
Parent terms: is a transmembrane receptor protein tyrosine kinase activity
Aspect: molecular function
Evidence codes: IBA biological aspect of ancestor; IEA electronic annotation

Genes annotated directly (2):
- FLT1 (fms related receptor tyrosine kinase 1): enables, IEA; IBA
- FLT4 (fms related receptor tyrosine kinase 4): enables, IBA; IEA

Genes annotated directly: enables, IEA (4):
- NRP2 (neuropilin 2)
- PDGFRA (platelet derived growth factor receptor alpha)
- KDR (kinase insert domain receptor)
- NRP1 (neuropilin 1)
